Organism: Rattus norvegicus
Source: Alliance of Genome Resources disease annotations
Evidence codes: IEA electronic annotation

Associated genes (1):
- Nobox (NOBOX oogenesis homeobox): implicated via orthology, IEA based on NOBOX (Hsa)

Disease: primary ovarian insufficiency 5
A primary ovarian insufficiency that has material basis in heterozygous mutation in the NOBOX gene on chromosome 7q35.
Identifier: DOID:0080862
Synonyms: NOBOX-RELATED CONDITION; POF5; premature ovarian failure 5
Parent terms: is a autosomal dominant disease; is a primary ovarian insufficiency
